# response to light intensity

Organism: Danio rerio
Source: ZFIN single-gene phenotypes, by affected structure or process
Aspect: biological process

Any process that results in a change in state or activity of a cell or an organism (in terms of movement, secretion, enzyme production, gene expression, etc.) as a result of a light intensity stimulus.

Genes whose perturbation gives this phenotype (4):
- rlbp1b (retinaldehyde binding protein 1b): (decreased occurrence) WT + MO1-rlbp1b ZDB-PUB-080826-17
- slco1c1 (solute carrier organic anion transporter family, member 1C1): (process quality) slco1c1<biu16/biu16> ZDB-PUB-191206-10
- adcyap1r1a (ADCYAP receptor type Ia): (behavioral quality of a process) adcyap1r1a<wz18/wz18> (TL) ZDB-PUB-200615-3
- rlbp1a (retinaldehyde binding protein 1a): (decreased occurrence) WT + MO1-rlbp1a ZDB-PUB-080826-17

Further genes annotated to more specific terms (57):
akt3a akt3b ambra1a ambra1b arhgap1 astn1 atxn7 bcl11ba bcl11bb brinp2 cacna1c cacnb2a cacnb2b chrm4a chrm4b clcn3 cnnm2a cnnm2b cnr2 csmd1a elfn1a elfn1b elovl2 elovl4b ep300a
ep300b foxg1a foxg1b gabrg2 gigyf2 gramd1ba gramd1bb gria1a gria1b grin2aa grin2ab hes4 hrh3 kmt2e luzp2 nr3c1 ntm pde6a pomca ptprfa ptprfb robo3 sacs satb1a satb1b
satb2 sbno1 shisa9a shisa9b snap91a tsc2 zgc:153521

Identifier: GO:0009642
Parent terms: is a response to light stimulus
Child terms with annotated genes: response to absence of light (53); light adaption (1); cellular response to light intensity (1); background adaptation (4)
